Disease: nonsyndromic congenital nail disorder 8
Species: Rattus norvegicus
Database: Alliance of Genome Resources disease annotations
Description: A nonsyndromic congenital nail disorder that is characterized by dystrophy of the toenails only.
Identifier: DOID:0080086
Synonyms: isolated toenail dystrophy; NDNC8
Parent terms: is a autosomal dominant disease; is a nonsyndromic congenital nail disorder
Evidence codes: IEA electronic annotation

Associated genes (1):
- Col7a1 (collagen type VII alpha 1 chain): implicated via orthology, IEA based on COL7A1 (Hsa)
